# Speer4b

Organism: Mus musculus
Source: miEAA, miRTarBase mature

microRNAs (4):
- mmu-miR-149-5p
- mmu-miR-3085-3p
- mmu-miR-3064-5p
- mmu-miR-140-5p
